MP:0009289 decreased epididymal fat pad weight
Mus musculus, Enrichr library MGI Mammalian Phenotype 2017

Set type: genes associated with a phenotype

Genes (44):
Acer1 Acot13 Actb Agt Angptl3 Ap1s2 Apoe Dok1 Bcat2 Crbn Dusp1 Esrra Ffar3 Fmo5 G0s2 Ghr Gnas Gpd2 Hif1an Kmt2b Lipa Lpin1 Maf1 Mlxipl Mstn
Ncoa3 Npy6r Nr1h4 Nr2c2 Pck1 Phf2 Pla2g1b Plin1 Plin2 Prkab1 Ptpn1 Rapgef3 Rcan2 Sertad2 Sgms2 Sirt7 Slc27a5 Tlr4 Tnks
